GO term: cell projection
Species: Mus musculus
Database: Gene Ontology annotations
Description: A prolongation or process extending from a cell, e.g. a flagellum or axon.
Identifier: GO:0042995
Synonyms: cellular projection
Parent terms: is a cellular anatomical structure
Child terms with annotated genes: plasma membrane bounded cell projection (2923); stereocilia tip-link density (3)
Aspect: cellular component
Further genes annotated only to more specific terms: 2921
Evidence codes: IDA direct assay; ISS sequence or structural similarity

Genes annotated directly (1):
- Nphs1 (nephrosis 1, nephrin): located in, IDA (part of podocyte) PMID:20534871

Genes annotated directly: located in, ISS (4):
Tulp1, Laptm4b, Cd44, Avil
